Organism: Homo sapiens
Source: Gene Ontology annotations
Aspect: biological process
Evidence codes: IDA direct assay; IEA electronic annotation

Genes annotated directly (2):
- PLB1 (phospholipase B1): involved in, IEA
- PLA2G4A (phospholipase A2 group IVA): involved in, IDA PMID:9425121

GO term: phosphatidylglycerol catabolic process
The chemical reactions and pathways resulting in the breakdown of phosphatidylglycerols, any of a class of glycerophospholipids in which the phosphatidyl group is esterified to the hydroxyl group of glycerol.
Identifier: GO:0034478
Synonyms: phosphatidylglycerol breakdown; phosphatidylglycerol catabolism; phosphatidylglycerol degradation
Parent terms: is a phosphatidylglycerol metabolic process; is a glycerophospholipid catabolic process
